GO term: heterotrimeric G-protein complex assembly
Species: Mus musculus
Database: Gene Ontology annotations
Description: The aggregation, arrangement and bonding together of a set of components to form a heterotrimeric G-protein complex.
Identifier: GO:1902605
Synonyms: heterotrimeric G-protein complex formation
Parent terms: is a protein-containing complex assembly
Aspect: biological process
Evidence codes: IBA biological aspect of ancestor; IMP mutant phenotype

Genes annotated directly (1):
- Pdcl (phosducin-like): acts upstream of or within, IMP (occurs in retinal rod cell) PMID:23637185 | involved in, IBA
